GOBP_COPI_COATED_VESICLE_BUDDING
Mus musculus, MSigDB 2026.2.Mm, GO biological process

COPI-coated vesicle budding

Exact source: GO:0035964

Members (6):
Arf1, Tmed9, Tmed10, Gbf1, Arfgap3, Arfgap2
